Organism: Homo sapiens
Source: Harmonizome dataset TargetScan Predicted Conserved microRNA Targets
Set type: microRNA
Association: target gene-microRNA associations predicted using conserved miRNA seed sequences
Measurement: association by computational motif search

Genes (357):
ADGRL2, FUNDC2, HIVEP1, SYT1, RSPRY1, NLRC5, HIVEP3, RPAP2, DENND6A, CHRNA7, DDAH1, PPP1CB, OSBP2, TMEM248, TOR1AIP2, GPC3, SUPT16H, LSM12, AGO3, PSD2, GPRC5C, LEMD2, RPRD1A, GRIN3A, PCGF2,
PARP16, ODF1, POMT2, SRF, RERE, GLI2, KLF6, ARHGEF11, KDM3B, PSMD9, RNF5, SUSD6, ELK1, MNT, SEZ6, SIK2, TXLNB, RAD51D, MAP3K9, ZFP91, POP4, UBE2QL1, AARS1, CDCA8, CD72,
KAT2A, RCAN2, POFUT1, SYT9, ZSWIM5, C2CD2, NUCB1, MAP6D1, ST6GALNAC6, R3HDM4, FNDC5, KIAA1755, TMEM130, CDH24, NGFR, SEMA6C, MYADML2, TMBIM1, IL10RA, BPIFB4, KIAA1549L, PIK3R3, RNF43, RASGEF1A, KRT85,
IREB2, UBE2Z, SFRP5, SLC32A1, NFIB, PIGM, VCAN, PCDHGB1, PCDHGB2, PCDHGA2, PCDHGB7, PCDHGB6, PCDHGB5, PCDHGB4, ELF3, PCDHGB3, PCDHGA8, ADPGK, ARMC1, KREMEN1, PCDHGA3, PCDHGA1, PCDHGA6, PCDHGA9, PCDHGA10,
PCDHGC4, PCDHGC5, PCDHGA12, PCDHGA11, CA7, PCDHGA5, PCDHGA4, PCDHGA7, BEND3, PCDHGC3, CTDSP2, SLC35B4, KIAA0930, PRELID1, IL22RA1, DESI2, COLGALT1, IGFBP5, FOXD2, STN1, ZDHHC7, UBOX5, CDC42SE1, IL16, KCNJ11,
HOXC13, TSHZ2, NBEA, SLA2, STUM, RANBP9, STRIP1, TACR1, EFNB3, BPTF, SLC44A5, ZDHHC2, RDH11, TLDC2, BICRAL, DNAAF9, PEX19, SRSF7, RNF38, PRLHR, TM9SF4, PRR12, SH3GLB1, TOB2, POU2F1,
PURA, USP14, XPO4, LRP8, SH3KBP1, EGLN2, TGIF2, PFKFB2, CPLX2, GARRE1, DPYSL5, VSTM2L, RPP14, BCL9L, NAA60, WDR81, STXBP5L, TUBG2, HDLBP, PHACTR2, DDX5, CCNK, RORC, ST8SIA5, EPHA4,
CLCN5, ATOH8, GLYR1, CLMP, ZC3H10, THRA, LPCAT3, CBX2, SENP1, ZBTB3, TUSC2, MED13, CUEDC1, UBR5, MOCS1, MAPK1, LHX1, SSH2, MAPRE2, AP5S1, SHROOM4, SCNN1G, CHST11, RASL10B, NAP1L4,
IQSEC2, TRAF4, TSPAN33, FAM174B, ASCC2, IPO5, ACVRL1, NCSTN, PDPK1, SLC13A3, PACS1, CADM3, PTPRT, ITCH, NFYA, CADM4, NOVA1, CAMTA2, ZKSCAN1, CLCNKA, PIP5K1A, GLS, ADCY6, CLCNKB, SMPD3,
BEND4, GGCX, RHOBTB2, AGO1, ARHGDIA, EMC10, TANC2, GRM2, FAM219A, CLVS1, MARVELD1, TNNI1, HSPB6, C11orf87, FAM222B, CHD5, CHST3, CDC42BPA, LRP4, PTCD1, PHF21A, WAPL, ATP5MF-PTCD1, CEP85, MYO19,
CAMK2G, MTCH1, GRIN2D, MDGA2, SCRT1, SLC30A2, NOS1AP, UBN2, PLXDC1, MAP2K7, CELSR3, MINK1, ARNT, KLHL25, MBD6, MAZ, KCNE5, MMP14, GGA1, TXLNA, SESTD1, NEK8, HPCAL4, ZNF385A, GNAI2,
NNAT, FBXO41, AGAP2, MDGA1, LINC02898, JOSD1, SLC35A4, BAZ2A, PLEC, ESRRA, SRC, CNTFR, LCNL1, TBC1D15, GOSR2, CBFA2T3, RIMKLA, MAPKBP1, PAQR8, MAFF, CALM3, HES7, CPD, ACVR1B, PCLO,
ZFHX2, RAP2B, GDF6, RUNX3, NFIX, SLC7A14, SH3PXD2A, NCEH1, BTG1, SLC8A2, RUNX1T1, PLEKHM3, ZDHHC22, HSPA12A, SLC48A1, FZD4, C6orf89, UBFD1, SLIT1, CELF3, TRABD2B, WSCD1, PELI3, MLEC, SP1,
ZNF618, TMEM229B, PLXNA2, RNF44, BRD3, DSTYK, PLXNA4, ACVR2B, SIAH3, LDLRAD2, MAP3K3, THRB, TEAD1, GAB2, GOLGA7B, PLXNA1, SRRM4, NOS1, MRO, KIF1A, NAA40, KDM6B, CBX5, TSPAN18, HIPK2,
SLC12A5, GRIK3, NAV1, KMT2D, PACSIN1, C1orf21, KCNS1

Gene set: hsa-miR-3652
Link: http://www.targetscan.org/cgi-bin/targetscan/vert_70/targetscan.cgi?mirg=hsa-miR-3652
